# DNMT3B (DNA methyltransferase 3 beta) (part 1 of 3)

Organism: Homo sapiens
Source: TFLink, small- and large-scale evidence

Targets (8955):
A2M A2ML1 A4GNT AAAS AACS AAK1 AAMP AAR2 AARS1 AARS2 AARSD1 AASDH AASS AATF ABAT ABCA1 ABCA13 ABCA2 ABCA3 ABCA5 ABCA7 ABCB10 ABCB6 ABCB8 ABCB9
ABCC1 ABCC10 ABCC12 ABCC3 ABCC4 ABCC5 ABCC8 ABCD3 ABCD4 ABCE1 ABCF1 ABCF2 ABCF3 ABHD10 ABHD11 ABHD12 ABHD13 ABHD14A-ACY1 ABHD14B ABHD15 ABHD16A ABHD16B ABHD17A ABHD17B ABHD17C
ABHD18 ABHD3 ABHD4 ABHD5 ABI1 ABI2 ABITRAM ABL1 ABL2 ABLIM2 ABR ABRAXAS2 ABT1 ABTB1 ABTB2 ACAA1 ACACA ACAD10 ACAD8 ACAD9 ACADS ACADVL ACAP1 ACAP2 ACAP3
ACAT1 ACBD3 ACBD4 ACBD5 ACCS ACD ACE ACIN1 ACKR2 ACLY ACO2 ACOT13 ACOT2 ACOT6 ACOT7 ACOT8 ACOX1 ACOX3 ACP2 ACP6 ACSBG1 ACSF3 ACSL3 ACSL5 ACSL6
ACTB ACTG1 ACTL6A ACTL6B ACTMAP ACTN1 ACTN4 ACTR1A ACTR1B ACTR2 ACTR3 ACTR8 ACVR1 ACVR1B ACVR2A ACY1 ACY3 ACYP1 ACYP2 ADA ADAD1 ADAD2 ADAM10 ADAM11 ADAM15
ADAM17 ADAM32 ADAM8 ADAM9 ADAMTS1 ADAMTS10 ADAMTS13 ADAMTS16 ADAMTS7 ADAMTSL2 ADAMTSL4 ADAP1 ADAP2 ADAR ADARB2 ADAT1 ADAT2 ADAT3 ADCK1 ADCY2 ADCY3 ADCY5 ADCY6 ADCY7 ADCY9
ADCYAP1 ADD1 ADGRA1 ADGRA3 ADGRB1 ADGRB2 ADGRB3 ADGRD1 ADGRD2 ADGRE2 ADGRE3 ADGRG1 ADGRG3 ADGRG5 ADGRG6 ADGRL1 ADGRL2 ADH5 ADHFE1 ADI1 ADIPOR1 ADIRF ADISSP ADM ADM2
ADM5 ADNP ADO ADORA2A ADORA2B ADPGK ADPRHL1 ADPRM ADPRS ADRA1D ADRA2C ADRM1 ADSL ADSS1 ADSS2 AEBP1 AEN AFAP1 AFDN AFF1 AFF4 AFG1L AFG2A AFG2B AFG3L2
AFMID AFP AFTPH AGA AGAP1 AGAP3 AGBL2 AGBL5 AGER AGFG1 AGFG2 AGL AGMAT AGO2 AGO3 AGPAT2 AGPAT3 AGPAT4 AGPS AGRN AGT AGTRAP AGXT AHCTF1 AHCY
AHCYL1 AHCYL2 AHDC1 AHI1 AHR AHRR AHSA1 AHSA2P AHSG AICDA AIDA AIFM2 AIG1 AIMP1 AIP AIRE AJUBA AK1 AK6 AK7 AKAP1 AKAP11 AKAP7 AKAP8 AKAP8L
AKIRIN1 AKIRIN2 AKNA AKR1A1 AKR1B1 AKR1C1 AKR7A2 AKT1 AKT1S1 AKT2 AKT3 ALAD ALAS1 ALCAM ALDH16A1 ALDH18A1 ALDH1A2 ALDH1A3 ALDH1B1 ALDH1L1 ALDH2 ALDH3A1 ALDH3A2 ALDH3B1 ALDH3B2
ALDH4A1 ALDH7A1 ALDOA ALG1 ALG11 ALG12 ALG14 ALG2 ALG3 ALG5 ALG9 ALKAL2 ALKBH1 ALKBH2 ALKBH3 ALKBH8 ALOX12 ALOXE3 ALPL ALPP ALS2 ALS2CL ALYREF AMACR AMBP
AMBRA1 AMD1 AMDHD1 AMDHD2 AMFR AMHR2 AMN AMN1 AMOTL1 AMOTL2 AMPD2 AMPD3 AMT AMZ1 AMZ2 ANAPC10 ANAPC11 ANAPC15 ANAPC16 ANAPC2 ANAPC4 ANAPC5 ANAPC7 ANG ANGEL2
ANGPTL2 ANGPTL6 ANGPTL7 ANGPTL8 ANKAR ANKFY1 ANKHD1 ANKHD1-EIF4EBP3 ANKIB1 ANKLE2 ANKMY1 ANKMY2 ANKRD1 ANKRD11 ANKRD13A ANKRD13B ANKRD13C ANKRD13C-DT ANKRD13D ANKRD16 ANKRD17 ANKRD18A ANKRD23 ANKRD24 ANKRD26
ANKRD27 ANKRD30BL ANKRD37 ANKRD39 ANKRD40 ANKRD42 ANKRD46 ANKRD52 ANKRD54 ANKRD6 ANKS1A ANKS3 ANKS4B ANKZF1 ANLN ANO1 ANO10 ANO6 ANO8 ANO9 ANP32A ANP32B ANP32E ANPEP ANXA1
ANXA11 ANXA2 ANXA5 ANXA9 AOC1 AOC2 AOPEP AOX1 AP1AR AP1B1 AP1G2 AP1M1 AP1M2 AP2A1 AP2A2 AP2M1 AP2S1 AP3B1 AP3B2 AP3D1 AP3M1 AP3M2 AP3S1 AP3S2 AP4B1
AP4E1 AP4M1 AP5M1 AP5S1 AP5Z1 APAF1 APBA3 APBB2 APBB3 APC2 APEH APEX1 APH1A APH1B API5 APLF APLP1 APLP2 APMAP APOA1 APOB APOBEC3C APOBEC3D APOBEC3H APOE
APOLD1 APPBP2 APPL1 APRT APTX AQP6 AQP7 AQR ARAF ARAP1 ARAP3 ARB2A ARC AREG ARF1 ARF4 ARF5 ARF6 ARFGAP1 ARFGAP2 ARFGEF2 ARFIP1 ARFIP2 ARFRP1 ARG2
ARHGAP1 ARHGAP10 ARHGAP11A ARHGAP12 ARHGAP17 ARHGAP18 ARHGAP21 ARHGAP22 ARHGAP23 ARHGAP24 ARHGAP26 ARHGAP27 ARHGAP32 ARHGAP33 ARHGAP35 ARHGAP39 ARHGAP4 ARHGAP44 ARHGAP45 ARHGAP5 ARHGAP8 ARHGDIA ARHGDIB ARHGEF1 ARHGEF10
ARHGEF10L ARHGEF11 ARHGEF12 ARHGEF15 ARHGEF16 ARHGEF17 ARHGEF18 ARHGEF19 ARHGEF2 ARHGEF28 ARHGEF33 ARHGEF37 ARHGEF39 ARHGEF4 ARHGEF40 ARHGEF7 ARID1A ARID1B ARID2 ARID3A ARID3B ARID4A ARID4B ARID5A ARIH1
ARIH2 ARL10 ARL14EP ARL15 ARL16 ARL2 ARL2-SNX15 ARL2BP ARL4A ARL4D ARL5B ARL6 ARL6IP1 ARL6IP6 ARL8B ARMC1 ARMC5 ARMC6 ARMC7 ARMH3 ARMH4 ARNT2 ARPC1A ARPC1B ARPC2
ARPC3 ARPC4 ARPC4-TTLL3 ARPC5 ARPC5L ARRB2 ARRDC1 ARRDC2 ARRDC3 ARSA ARSB ARSD ARSK ART3 ARV1 ARVCF ASAP1 ASAP2 ASAP3 ASB1 ASB10 ASB16 ASB3 ASB6 ASB7
ASCC1 ASCC2 ASCC3 ASDURF ASF1A ASF1B ASGR1 ASH1L ASH2L ASL ASMTL ASNS ASNSD1 ASPA ASPG ASPH ASPHD1 ASPSCR1 ASRGL1 ASS1 ASTN1 ASXL1 ASXL2 ATAD1 ATAD2
ATAD2B ATAD3A ATAD3B ATAD5 ATAT1 ATCAY ATE1 ATF3 ATF4 ATF5 ATF6 ATF6B ATF7 ATF7-NPFF ATF7IP ATF7IP2 ATG101 ATG12 ATG13 ATG14 ATG16L1 ATG16L2 ATG2A ATG3 ATG4B
ATG4C ATG4D ATG5 ATG7 ATG9A ATIC ATL2 ATMIN ATN1 ATOSB ATP11A ATP13A1 ATP13A2 ATP13A4 ATP1A1 ATP1A2 ATP1A3 ATP1B1 ATP1B3 ATP2A1 ATP2A2 ATP2A3 ATP2B1 ATP2C1 ATP5F1A
ATP5F1B ATP5F1D ATP5F1E ATP5IF1 ATP5MC1 ATP5MC2 ATP5ME ATP5MF ATP5MF-PTCD1 ATP5MK ATP5PD ATP6AP1L ATP6V0A1 ATP6V0A2 ATP6V0C ATP6V0D1 ATP6V0E1 ATP6V1B2 ATP6V1C1 ATP6V1C2 ATP6V1D ATP6V1F ATP6V1G1 ATP6V1G2 ATP6V1G2-DDX39B
ATP6V1H ATP8B2 ATP8B3 ATP8B4 ATP9B ATPAF1 ATPAF2 ATPSCKMT ATR ATRAID ATRIP ATRN ATRX ATXN10 ATXN1L ATXN2 ATXN2L ATXN3 ATXN7 ATXN7L2 ATXN7L3 ATXN7L3B AUNIP AUP1 AURKA
AURKAIP1 AURKB AVPI1 AXIN1 AXIN2 AXL AZIN1 AZIN2 B2M B3GALNT2 B3GALT6 B3GAT1 B3GAT3 B3GLCT B3GNT2 B3GNT7 B4GALNT3 B4GALNT4 B4GALT2 B4GALT3 B4GALT4 B4GALT5 B4GAT1 B9D1 B9D2
BABAM1 BABAM2 BACH2 BAD BAG1 BAG2 BAG3 BAG4 BAG5 BAG6 BAHCC1 BAHD1 BAIAP2 BAIAP2L1 BAIAP3 BAK1 BAMBI BANF1 BANP BAP1 BAP18 BARD1 BARHL1 BAX BAZ1A
BAZ1B BAZ2A BAZ2B BBIP1 BBS1 BBS10 BBS4 BBX BCAM BCAN BCAP29 BCAR1 BCAR3 BCAS2 BCAS3 BCAS4 BCDIN3D BCKDHA BCKDK BCL2L1 BCL2L11 BCL2L12 BCL2L2 BCL6 BCL6B
BCL7B BCLAF1 BCOR BCORL1 BCR BDH1 BDP1 BECN1 BEGAIN BEND3 BEND5 BEND7 BEST1 BET1 BET1L BFAR BFSP1 BHLHE40 BHMT2 BICD1 BICDL1 BICRA BICRAL BIN1 BIN2
BIN3 BIRC2 BIRC5 BIRC6 BIVM BIVM-ERCC5 BKGD BLCAP BLMH BLOC1S1 BLOC1S2 BLOC1S3 BLTP2 BLVRA BMF BMP1 BMP2K BMP4 BMPR2 BMS1 BNIP1 BNIP2 BNIP3 BOC BOD1L1
BOLA1 BOLA2 BOLA3 BOP1 BORA BORCS5 BORCS7 BORCS7-ASMT BORCS8 BPGM BPHL BPIFB2 BPIFB4 BPTF BRAP BRAT1 BRCA1 BRCA2 BRD1 BRD2 BRD3 BRD3OS BRD4 BRD9 BRF1
BRF2 BRI3 BRI3BP BRINP1 BRIP1 BRK1 BRME1 BRMS1 BRMS1L BROX BRPF1 BRPF3 BRSK1 BRSK2 BSCL2 BSDC1 BSG BSN BTAF1 BTBD1 BTBD19 BTBD2 BTBD7 BTF3 BTF3L4
BTG1 BTG2 BTK BUD13 BUD23 BYSL BZW1 BZW2 C11orf21 C11orf24 C11orf65 C11orf71 C11orf96 C11orf98 C12orf43 C12orf57 C12orf60 C12orf76 C14orf119 C14orf93 C15orf40 C15orf61 C15orf62 C16orf46 C16orf89
C16orf95 C17orf107 C17orf113 C17orf75 C18orf32 C18orf54 C19orf12 C19orf25 C19orf33 C19orf38 C19orf44 C19orf47 C19orf48P C19orf53 C19orf73 C1D C1GALT1C1L C1orf116 C1orf122 C1orf159 C1orf167 C1orf174 C1orf35 C1orf50 C1orf52
C1orf53 C1orf74 C1QBP C1QC C1QL4 C1QTNF12 C1QTNF8 C1RL C2 C20orf204 C20orf96 C21orf58 C21orf91 C22orf23 C22orf46P C2CD2 C2CD2L C2CD3 C2CD4A C2CD5 C2orf15 C2orf42 C2orf68 C2orf69 C2orf76
C2orf81 C2orf92 C3 C3orf38 C3orf52 C3orf62 C4A C4orf36 C4orf46 C5orf15 C5orf24 C5orf34 C5orf46 C5orf47 C5orf63 C6orf120 C6orf132 C6orf47 C6orf52 C6orf62 C7orf25 C8G C8orf44 C8orf48 C8orf58
C8orf76 C8orf82 C9orf40 C9orf43 C9orf78 C9orf85 CA11 CA13 CA2 CAAP1 CAB39 CAB39L CABIN1 CABLES1 CABLES2 CABP2 CABP4 CABYR CACFD1 CACNA1A CACNA1B CACNA1C CACNA1D CACNA1G CACNA1H
CACNA2D2 CACNB1 CACNG1 CACNG2 CACTIN CACUL1 CACYBP CAD CADM1 CADM2 CADM4 CAGE1 CALCOCO1 CALCOCO2 CALD1 CALM1 CALM2 CALM3 CALML4 CALML6 CALN1 CALR CALR3 CAMK2B CAMK2D
CAMK2G CAMKK2 CAMKMT CAMKV CAMLG CAMSAP1 CAMSAP3 CAMTA1 CAND1 CANT1 CANX CAPG CAPN1 CAPN10 CAPN12 CAPN15 CAPN5 CAPN7 CAPNS1 CAPRIN1 CAPRIN2 CAPS CAPZA1 CAPZA2 CAPZB
CARD10 CARD11 CARD14 CARD9 CARF CARHSP1 CARM1 CARMIL2 CARMIL3 CARNMT1 CARS1 CARS2 CASC3 CASKIN1 CASKIN2 CASP10 CASP2 CASP7 CASP8 CASP9 CAST CASTOR3P CASZ1 CATIP CATSPER2
CATSPERD CATSPERG CATSPERQ CAV1 CBARP CBFA2T2 CBFA2T3 CBFB CBLL1 CBR4 CBS CBX1 CBX2 CBX3 CBX4 CBX5 CC2D1A CC2D1B CCAR1 CCAR2 CCDC102B CCDC106 CCDC107 CCDC117 CCDC12
CCDC121 CCDC124 CCDC125 CCDC126 CCDC134 CCDC136 CCDC137 CCDC138 CCDC144A CCDC148 CCDC150 CCDC154 CCDC157 CCDC159 CCDC163 CCDC17 CCDC174 CCDC18 CCDC180 CCDC183 CCDC188 CCDC191 CCDC197 CCDC24 CCDC25
CCDC3 CCDC30 CCDC32 CCDC38 CCDC43 CCDC47 CCDC51 CCDC57 CCDC59 CCDC6 CCDC61 CCDC66 CCDC69 CCDC7 CCDC74B CCDC77 CCDC78 CCDC80 CCDC83 CCDC85B CCDC85C CCDC86 CCDC87 CCDC88A CCDC88B
CCDC88C CCDC9 CCDC90B CCDC92 CCDC93 CCDC97 CCDC9B CCHCR1 CCKBR CCL16 CCM2 CCN1 CCN2 CCNA2 CCNB1 CCNB2 CCNC CCND1 CCND2 CCND3 CCNDBP1 CCNF CCNG1 CCNH CCNI
CCNJ CCNJL CCNL1 CCNL2 CCNP CCNT1 CCNT2 CCNY CCNYL1 CCP110 CCS CCSER2 CCT2 CCT3 CCT4 CCT5 CCT6A CCT6B CCT7 CD109 CD151 CD164 CD22 CD24 CD274
CD276 CD2AP CD2BP2 CD300LG CD44 CD47 CD55 CD58 CD59 CD63 CD68 CD7 CD72 CD81 CD8A CD9 CD99 CDAN1 CDC123 CDC16 CDC20 CDC23 CDC25B CDC25C CDC27
CDC34 CDC37 CDC37L1 CDC40 CDC42 CDC42BPB CDC42BPG CDC42EP1 CDC42EP3 CDC42EP4 CDC50A CDC5L CDC6 CDC7 CDC73 CDCA2 CDCA5 CDCA7 CDCA7L CDCP1 CDH1 CDH15 CDH2 CDH24 CDH3
CDHR3 CDHR5 CDIN1 CDIP1 CDIPT CDK1 CDK10 CDK11A CDK12 CDK13 CDK16 CDK18 CDK2 CDK2AP1 CDK2AP2 CDK3 CDK5R1 CDK5RAP1 CDK5RAP2 CDK5RAP3 CDK6 CDK7 CDK9 CDKAL1 CDKL3
CDKL4 CDKN1A CDKN1C CDKN2AIP CDKN2B CDKN2C CDPF1 CDR2 CDR2L CDS1 CDS2 CDV3 CDYL CEACAM19 CEBPA CEBPB CEBPE CEBPG CEBPZ CEBPZOS CECR2 CELF1 CELF4 CELSR1 CELSR2
CELSR3 CEMIP CEMIP2 CEMP1 CENATAC CENPA CENPB CENPBD1P CENPC CENPF CENPH CENPK CENPM CENPN CENPO CENPP CENPQ CENPS CENPS-CORT CENPT CENPU CENPV CENPW CENPX CEP104
CEP131 CEP135 CEP170 CEP170B CEP192 CEP250 CEP290 CEP295 CEP295NL CEP350 CEP57 CEP57L1 CEP68 CEP72 CEP76 CEP83 CEP85 CEP89 CEP95 CERK CERS2 CERS5 CERT1 CES2 CES3
CETN3 CFAP100 CFAP20 CFAP206 CFAP20DC CFAP210 CFAP251 CFAP298 CFAP298-TCP10L CFAP36 CFAP410 CFAP46 CFAP52 CFAP58 CFAP61 CFAP65 CFAP69 CFAP92 CFAP96 CFAP97 CFAP97D1 CFAP97D2 CFAP99 CFD CFDP1
CFL1 CFLAR CGGBP1 CGN CGRRF1 CHAC1 CHADL CHAF1A CHAMP1 CHAT CHCHD1 CHCHD10 CHCHD2 CHCHD4 CHCHD5 CHCHD6 CHCHD7 CHCT1 CHD1 CHD1L CHD2 CHD3 CHD4 CHD5 CHD6
CHD7 CHD8 CHD9 CHDH CHEK1 CHERP CHFR CHGB CHI3L1 CHIC2 CHID1 CHKA CHKB CHKB-CPT1B CHML CHMP1A CHMP1B CHMP2A CHMP2B CHMP3 CHMP4A CHMP4B CHMP4C CHMP5 CHMP6
CHMP7 CHN1 CHN2 CHORDC1 CHP1 CHPF CHPF2 CHRAC1 CHRNA10 CHRNA4 CHRNA6 CHRNB2 CHRND CHRNE CHST11 CHST12 CHST3 CHST5 CHSY1 CHTF18 CHTF8 CHTOP CHUK CIAO1 CIAO2A
CIAO2B CIAO3 CIAPIN1 CIB2 CIBAR2 CIC CIDEB CILK1 CIMAP1B CIMAP1D CIMIP2C CIMIP6 CINP CIPC CIRBP CIROZ CIRSR CISD3 CISH CIT CITED2 CITED4 CIZ1 CKAP2L CKAP5
CKB CKLF CKLF-CMTM1 CKMT2 CKS1B CKS2 CLASP1 CLASRP CLCC1 CLCF1 CLCN2 CLCN3 CLCN6 CLCN7 CLDN1 CLDN15 CLDN16 CLDN6 CLDN7 CLEC16A CLEC18B CLEC1A CLEC2D CLEC4C CLHC1
CLIC1 CLIC4 CLIP1 CLIP2 CLIP3 CLK1 CLK2 CLK3 CLN3 CLN5 CLN6 CLN8 CLNS1A CLPB CLPP CLPS CLPTM1 CLPTM1L CLPX CLSPN CLSTN1 CLSTN3 CLTA CLTB CLTC
CLTCL1 CLU CLUH CLYBL CMC1 CMIP CMSS1 CMTM2 CMTM3 CMTM4 CMTM6 CMTM8 CMTR1 CMTR2 CNBD2 CNBP CNDP2 CNEP1R1 CNGA1 CNIH1 CNIH4 CNKSR3 CNN1 CNN2 CNNM2
CNNM3 CNNM4 CNOT1 CNOT11 CNOT12 CNOT2 CNOT3 CNOT6 CNOT9 CNP CNPPD1 CNPY4 CNST CNTD1 CNTFR CNTNAP1 CNTNAP2 CNTRL CNTROB COA3 COA5 COA6 COA7 COA8 COASY
COBL COCH COG1 COG2 COG3 COG4 COG7 COG8 COIL COL16A1 COL17A1 COL18A1 COL19A1 COL1A1 COL1A2 COL20A1 COL22A1 COL26A1 COL27A1 COL4A2 COL5A1 COL6A1 COL6A2 COL7A1 COL8A2
COL9A3 COLGALT1 COMMD1 COMMD10 COMMD2 COMMD5 COMMD6 COMMD9 COMT COMTD1 COP1 COPA COPB1 COPB2 COPE COPG1 COPS2 COPS3 COPS6 COPS7A COPS7B COPZ1 COQ10B COQ4 COQ6
COQ8A COQ8B COQ9 CORO1A CORO1B CORO2A CORO7 COTL1 COX10 COX11 COX14 COX15 COX16 COX18 COX20 COX4I1 COX5A COX5B COX6B1 COX6C COX7A2 COX7C COX8A COX8C COXFA4
COXFA4L3 CP CPA1 CPAP CPD CPEB2 CPEB4 CPLX1 CPLX2 CPN2 CPNE1 CPNE2 CPNE7 CPOX CPPED1 CPQ CPS1 CPSF1 CPSF2 CPSF3 CPSF4 CPSF6 CPSF7 CPT1B CPT1C
CPXCR1 CRACR2B CRADD CRAMP1 CRAT CRBN CRCP CRCT1 CREB1 CREB3 CREB3L4 CREBBP CREBL2 CREBRF CREG1 CRELD1 CRELD2 CREM CRHR1 CRIM1 CRIP3 CRIPAK CRKL CRLF3 CRLS1
CROCC CROCC2 CRPPA CRTC1 CRTC2 CRY1 CRY2 CRYBG2 CRYBG3 CRYL1 CRYZ CRYZL1 CS CSDE1 CSF2RA CSF2RB CSF3 CSGALNACT2 CSK CSKMT CSNK1A1 CSNK1D CSNK1E CSNK1G1 CSNK1G2
CSNK1G3 CSNK2A1 CSNK2A2 CSNK2B CSPP1 CSRNP1 CSRNP2 CST3 CST9 CSTA CSTF3 CSTPP1 CTBP1 CTBP2 CTC1 CTCF CTDNEP1 CTDP1 CTDSP1 CTDSP2 CTDSPL CTDSPL2 CTF1 CTH CTIF
CTNNB1 CTNNBL1 CTNND1 CTNS CTPS1 CTRB1 CTRB2 CTSA CTSB CTSC CTSD CTSF CTSH CTSV CTTN CTU1 CTU2 CUEDC1 CUEDC2 CUL2 CUL5 CUL7 CUL9 CUTC CUX1
CUX2 CWC22 CWC25 CWC27 CWF19L1 CWF19L2 CX3CL1 CXCR6 CXXC1 CXXC5 CYB561 CYB561A3 CYB561D1 CYB561D2 CYB5A CYB5B CYB5D2 CYB5R1 CYB5R3 CYB5R4 CYB5R5 CYBA CYBC1 CYCS CYFIP1
CYFIP2 CYGB CYLD CYP1A1 CYP20A1 CYP27B1 CYP2D7 CYP2F1 CYP2R1 CYP2S1 CYP2W1 CYP4V2 CYP7B1 CYREN CYSRT1 CYTH1 CYTH2 CYTH3 CZIB D2HGDH DAB2IP DACT3 DAD1 DAG1 DAGLB
DALRD3 DAO DAP3 DAPK1 DAPK2 DAPK3 DAPP1 DARS1 DARS2 DAXX DAZAP1 DAZAP2 DAZL DBF4 DBF4B DBH DBI DBN1 DBNDD1 DBNL DBP DBR1 DBT DCAF11 DCAF13
DCAF15 DCAF16 DCAF17 DCAF4 DCAF5 DCAF8 DCAKD DCBLD2 DCLRE1B DCP1A DCP1B DCP2 DCPH1 DCPS DCTN1 DCTN2 DCTN3 DCTN4 DCTN5 DCTN6 DCTPP1 DCUN1D2 DCUN1D3 DCUN1D4 DCUN1D5
DCXR DDA1 DDB1 DDB2 DDIAS DDIT3 DDIT4 DDOST DDR1 DDRGK1 DDX1 DDX11 DDX17 DDX18 DDX19A DDX19B DDX21 DDX23 DDX24 DDX25 DDX27 DDX28 DDX31 DDX39A DDX39B
DDX3X DDX41 DDX42 DDX46 DDX47 DDX49 DDX5 DDX50 DDX51 DDX54 DDX55 DDX56 DDX59 DDX6 DDX60L DEAF1 DECR2 DEDD2 DEF6 DEF8 DEK DELE1 DEMA1 DENND10 DENND2B
DENND2C DENND3 DENND4A DENND4B DENND5A DENND6A DENND6B DENR DEPDC1B DEPDC7 DEPP1 DERL1 DERL2 DERL3 DERPC DESI1 DESI2 DET1 DEXI DFFA DFFB DGAT1 DGCR2 DGCR6L DGCR8
DGKA DGKD DGKE DGKQ DGKZ DGUOK DHCR24 DHCR7 DHDDS DHODH DHPS DHRS1 DHRS12 DHRS13 DHRS2 DHRS3 DHRSX DHTKD1 DHX15 DHX16 DHX29 DHX30 DHX32 DHX33 DHX34
DHX35 DHX37 DHX38 DHX40 DHX58 DHX8 DHX9 DIABLO DIAPH1 DIDO1 DIMT1 DIP2A DIP2B DIP2C-AS1 DIPK1B DIRAS1 DIS3 DIS3L2 DISP1 DISP2 DIXDC1 DKC1 DKK1 DKK3 DLC1
DLG1 DLG2 DLG4 DLG5 DLGAP4 DLGAP5 DLK1 DLL1 DLST DLX2 DLX4 DLX6 DMAC2 DMAC2L DMAP1 DMGDH DMKN DMPK DMRTB1 DMTF1 DMXL1 DNAAF10 DNAAF11 DNAAF19 DNAAF5
DNAAF8 DNAAF9 DNAH1 DNAH17 DNAH2 DNAJA1 DNAJA2 DNAJA3 DNAJB1 DNAJB11 DNAJB12 DNAJB2 DNAJB4 DNAJB5 DNAJB6 DNAJB9 DNAJC11 DNAJC14 DNAJC16 DNAJC17 DNAJC19 DNAJC2 DNAJC24 DNAJC25 DNAJC25-GNG10
DNAJC27 DNAJC28 DNAJC3 DNAJC30 DNAJC5 DNAJC7 DNAJC8 DNAL1 DNASE1 DNASE1L2 DNASE2 DNHD1 DNLZ DNM1 DNM1L DNM2 DNMT1 DNMT3A DNPEP DNPH1 DNTTIP1 DNTTIP2 DOC2A DOC2B DOCK4
DOCK6 DOCK7 DOCK8 DOHH DOK1 DOK3 DOK4 DOK6 DOK7 DOLK DOLPP1 DONSON DOP1A DOP1B DOT1L DPCD DPEP1 DPF1 DPF2 DPF3 DPH1 DPH2 DPH6 DPH7 DPM1
DPM3 DPP3 DPP7 DPP8 DPP9 DPY19L1 DPY19L3 DPY19L4 DPY30 DPYSL2 DPYSL3 DPYSL4 DQX1 DR1 DRAM1 DRAM2 DRAP1 DRC10 DRC3 DRC4 DRC8 DRC9 DRD2 DRG1 DRG2
DROSHA DSC1 DSC2 DSCAM DSCC1 DSE DSG2 DSG3 DSN1 DSP DST DSTN DSTYK DTD1 DTD2 DTL DTNB DTNBP1 DTX1 DTX2 DTX3 DTX3L DTYMK DUS1L DUS2
DUS3L DUSP1 DUSP10 DUSP12 DUSP14 DUSP16 DUSP19 DUSP2 DUSP22 DUSP28 DUSP3 DUSP4 DUSP5 DUSP6 DUSP8 DUT DVL1 DVL2 DVL3 DXO DYM DYNC1H1 DYNC1I2 DYNC1LI1 DYNC1LI2
DYNC2H1 DYNC2I2 DYNLL1 DYNLRB1 DYNLRB2 DYNLT1 DYNLT2 DYNLT2B DYNLT4 DYRK1B DYRK3 DYRK4 DYSF DZANK1 E2F1 E2F3 E2F4 E2F5 E2F6 E4F1 EAF2 EAPP EARS2 EBAG9 EBF4
EBPL ECD ECE2 ECEL1 ECH1 ECI1 ECI2 ECSIT EDAR EDC4 EDEM1 EDEM2 EDF1 EDN1 EDN2 EDRF1 EEA1 EED EEF1A1 EEF1AKMT1 EEF1AKMT2 EEF1AKMT3 EEF1AKMT4 EEF1AKMT4-ECE2 EEF1B2
EEF1D EEF1G EEF2 EEF2K EEF2KMT EEFSEC EEIG1 EEPD1 EFCAB11 EFCAB7 EFEMP2 EFHB EFHC1 EFHD1 EFNA1 EFNA3 EFNA4 EFNB1 EFNB2 EFTUD2 EGF EGLN2 EGR1 EGR3 EHBP1L1
EHD1 EHD4 EHHADH EHMT1 EHMT2 EID2B EIF1 EIF1AD EIF1AX EIF2A EIF2AK1 EIF2AK3 EIF2AK4 EIF2B1 EIF2B2 EIF2B3 EIF2B4 EIF2B5 EIF2D EIF2S2 EIF2S3 EIF3A EIF3B EIF3D EIF3G
EIF3H EIF3J EIF3K EIF3L EIF3M EIF4A1 EIF4A2 EIF4A3 EIF4B EIF4E2 EIF4EBP3 EIF4G1 EIF4G2 EIF4G3 EIF4H EIF5 EIF5A EIF5A2 EIF5B EIPR1 ELAC1 ELAC2 ELAVL1 ELAVL3 ELF1
ELF2 ELF3 ELK4 ELL ELL2 ELL3 ELMOD3 ELN ELOA ELOA2 ELOA3DP ELOB ELOC ELOF1 ELOVL1 ELOVL2 ELOVL3 ELOVL5 ELP1 ELP2 ELP4 ELP6 EMC1 EMC10 EMC2
EMC3 EMC4 EMC6 EMC7 EMC8 EMC9 EME1 EME2 EMG1 EMID1 EMILIN1 EML2 EML3 EML4 EML5 EML6 EMP1 EMSY EMX1 ENAH ENDOG ENGASE ENKD1 ENO1 ENO2
ENO3 ENOPH1 ENOSF1 ENPP1 ENPP3 ENSA ENTPD2 ENTPD4 ENTPD6 ENTPD8 ENTR1 ENTREP3 ENY2 EOGT EP300 EP400 EP400P1 EPAS1 EPB41L4A EPB41L4B EPB41L5 EPC1 EPC2 EPDR1 EPG5
EPHA1 EPHA2 EPHA3 EPHA6 EPHB2 EPHB3 EPHB4 EPHB6 EPM2A EPM2AIP1 EPN1 EPN2 EPN3 EPOP EPPK1 EPRS1 EPS15L1 EPS8 EPS8L1 EPS8L2 EPS8L3 ERAL1 ERAP1 ERBB2 ERBB3
ERBIN ERC1 ERCC1 ERCC2 ERCC3 ERCC4 ERCC5 ERCC6 ERCC6L ERCC6L2 ERCC8 ERF ERGIC1 ERGIC2 ERGIC3 ERH ERI2 ERICH1 ERICH6 ERLEC1 ERLIN2 ERLN ERMAP ERMARD ERMP1
ERN1 ERO1B ERP29 ERRFI1 ERV3-1 ERVK3-1 ESCO1 ESD ESF1 ESPL1 ESPN ESPNL ESR1 ESR2 ESRP1 ESRP2 ESRRA ESS2 ESYT1 ESYT2 ESYT3 ETAA1 ETF1 ETFA ETFB
ETFDH ETHE1 ETNK1 ETNK2 ETS2 ETV3 ETV4 EVA1A EVI5 EVI5L EVL EVPL EWSR1 EXD1 EXD2 EXD3 EXO5 EXOC2 EXOC3 EXOC3L1 EXOC3L4 EXOC4 EXOC5 EXOC6B EXOC7
EXOC8 EXOSC1 EXOSC10 EXOSC2 EXOSC3 EXOSC4 EXOSC6 EXOSC9 EXT1 EXTL1 EXTL3 EYA3 EZH1 EZR F10 F11R F2 F3 F5 FAAH FAAP100 FAAP20 FAAP24 FABP5 FABP6
FADS1 FADS2 FADS3 FAF1 FAH FAHD1 FAHD2A FAIM FAM107B FAM117B FAM120A FAM131A FAM133B FAM135A FAM13A FAM149B1 FAM151B FAM161B FAM162A FAM163B FAM168A FAM171A2 FAM174C FAM177A1 FAM178B
FAM180A FAM186A FAM187A FAM193A FAM193B FAM204A FAM20A FAM20B FAM20C FAM216A FAM219B FAM220A FAM227B FAM228B FAM229A FAM229B FAM234A FAM240C FAM32A FAM3A FAM3C FAM43A FAM43B FAM47E FAM50A
FAM53A FAM53C FAM76A FAM76B FAM81A FAM86B1 FAM86C1P FAM89A FAM89B FAM8A1 FAM91A1 FAN1 FANCA FANCC FANCD2 FANCG FANCI FANCL FANCM FANK1 FARP1 FARP2 FARS2 FARSA FASN
FASTKD1 FASTKD2 FASTKD3 FASTKD4 FASTKD5 FAT1 FAT4 FAU FBF1 FBH1 FBL FBLIM1 FBLL1 FBLN1 FBLN2 FBN3 FBRS FBRSL1 FBXL12 FBXL16 FBXL17 FBXL18 FBXL19 FBXL4 FBXL5
FBXL6 FBXL9P FBXO10 FBXO11 FBXO15 FBXO17 FBXO21 FBXO22 FBXO24 FBXO25 FBXO27 FBXO28 FBXO30 FBXO31 FBXO32 FBXO33 FBXO34 FBXO36 FBXO38 FBXO4 FBXO41 FBXO42 FBXO44 FBXO45 FBXO46
FBXO48 FBXO5 FBXO6 FBXO7 FBXW11 FBXW2 FBXW5 FBXW7 FBXW8 FBXW9 FCHO1 FCHO2 FCMR FCSK FDFT1 FDX1 FDX2 FDXR FEM1A FEM1B FEN1 FER FERMT1 FERMT3 FES
FEZF1 FFAR1 FGA FGD3 FGD6 FGF11 FGF6 FGF9 FGFR1 FGFR1OP2 FGFR3 FGFR4 FGG FGL1 FHIP1A FHIP2B FHL2 FHOD1 FIBCD1 FIBP FICD FIGN FILIP1L FIMP1 FIP1L1
FIS1 FITM2 FKBP10 FKBP14 FKBP1A FKBP2 FKBP4 FKBP6 FKBP7 FKBP8 FLAD1 FLCN FLII FLNA FLNB FLNC FLOT1 FLOT2 FLRT3 FLT3LG FLT4 FLVCR1 FLVCR2 FLYWCH1 FLYWCH2
FMC1 FMNL1 FMNL2 FMO1 FMR1 FN1 FN3K FN3KRP FNBP1 FNBP4 FNDC3A FNDC3B FNIP1 FNTB FOLR3 FOS FOSB FOSL1 FOSL2 FOXA1 FOXA2 FOXA3 FOXD3 FOXJ1 FOXJ2
FOXK2 FOXL2NB FOXM1 FOXN1 FOXN2 FOXN3 FOXO3 FOXP1 FOXP4 FOXQ1 FOXRED1 FOXRED2 FPGS FPGT FRA10AC1 FRAS1 FRAT1 FRAT2 FRG1 FRMD1 FRMD3 FRMD4A FRMD4B FRMD5 FRMD8
FRS2 FRS3 FSAF1 FSCN1 FSD1 FSIP1 FST FSTL1 FTCD FTCDNL1 FTH1 FTHL17 FTL FTSJ3 FUBP1 FUBP3 FUCA1 FUCA2 FURIN FUS FUT4 FUT5 FUZ FXYD1 FXYD2
FXYD3 FXYD5 FYCO1 FYN FYRD1 FZD1 FZD5 FZD7 FZD9 FZR1 G2E3 G3BP1 G3BP2 G6PC3 G6PD GAA GAB1 GABARAP GABARAPL1 GABARAPL2 GABBR1 GABPB1 GABRB3 GABRE GABRG3
GADD45A GADD45B GADD45G GADD45GIP1 GAK GAL GAL3ST2 GALE GALK1 GALK2 GALNS GALNT11 GALNT18 GALNT6 GALNT9 GALT GAMT GAN GANAB GANC GAPDH GAPVD1 GAR1 GAREM1 GARNL3
GARRE1 GART GAS6 GAS7 GATA4 GATA5 GATAD1 GATAD2A GATAD2B GATB GATC GATD1 GATD3B GATM GBA2 GCAT GCC2 GCDH GCFC2 GCGR GCHFR GCLC GCN1 GCSH GDAP1
GDE1 GDF15 GDF5 GDI1 GDI2 GDNF GDPD1 GEMIN2 GEMIN4 GEMIN5 GEMIN6 GEMIN7 GEMIN8 GET1 GET3 GET4 GFAP GFER GFI1 GFI1B GFM1 GFOD1 GFPT1 GFUS GGA1
GGA3 GGCX GGN GGNBP2 GGPS1 GGT1 GGT5 GGT7 GHDC GHRHR GID4 GID8 GIGYF1 GIGYF2 GIMAP8 GIN1 GINS1 GINS4 GIPC1 GIPC2 GIT1 GK5 GLB1 GLB1L GLB1L3
GLCE GLDC GLG1 GLI4 GLIS2 GLMN GLO1 GLRA1 GLRX3 GLS GLS2 GLT8D1 GLTPD2 GLUD1 GLUL GLYCTK GLYR1 GMCL1 GMDS GMEB1 GMEB2 GMFB GMIP GMPPA GMPR2
GMPS GNA11 GNA13 GNAI2 GNAI3 GNAO1 GNAS GNB1L GNB2 GNB3 GNG3 GNG4 GNG5 GNG7 GNL1 GNL2 GNL3 GNMT GNPAT GNPDA2 GNPNAT1 GNPTG GNRH2 GNS GOLGA2
GOLGA3 GOLGA4 GOLGA5 GOLGA6A GOLGA7B GOLGA8A GOLGB1 GOLIM4 GOLPH3 GOLPH3L GOLT1B GON4L GON7 GOPC GORAB GORASP1 GORASP2 GOSR1 GOSR2 GOT1 GOT2 GPAA1 GPALPP1 GPAT4 GPATCH2L
GPATCH3 GPATCH4 GPATCH8 GPBP1 GPBP1L1 GPC1 GPCPD1 GPER1 GPHRA GPI GPIHBP1 GPLD1 GPN1 GPN2 GPN3 GPR108 GPR132 GPR137 GPR137C GPR146 GPR158 GPR162 GPR176 GPR19 GPR20
GPR21 GPR35 GPR39 GPR78 GPRC5A GPRC5B GPRC5C GPRIN1 GPRIN2 GPS1 GPS2 GPSM1 GPSM3 GPT2 GPX4 GRAMD1A GRAMD1B GRAMD1C GRAMD2A GRAMD2B GRAMD4 GRB2 GRB7 GREB1 GRHL1
